Organism: Homo sapiens
Source: ChEA3 tissue library, pancreas
Content: genes co-expressed with the factor in samples of this tissue

Co-expressed genes (300):
NOTCH4 TNS2 TTLL3 SCARF1 FAM193B ADCY4 MTMR9LP AGAP6 CPT1B FHIP2B PLA2G6 RP11-514P8.6 FLT4 NEIL1 AKAP8L CAPN3 ECHDC2 MAU2 ADAMTS10 WASH2P PER1 MAN2C1 PHYKPL SIN3B CCDC88B
APBB3 HEXD CHKB GGA1 TMEM175 CHRD ULK3 WASH6P AC255361.1 CHKB-CPT1B AGER MAPK8IP3 CROCC ATG16L2 DMPK GABBR1 TSPOAP1 PNPLA7 SGSM2 SH2B1 TUBGCP6 SPPL2B SNED1 PLXDC1 KANK3
MLLT6 MZF1 DOCK6 SCNN1D CCDC57 IFFO1 ZSWIM8 PCSK7 SZT2 LCAT ANO8 MROH7-TTC4 TYK2 RP4-800G7.2 NPEPL1 DTX1 LMBR1L UBA7 NPIPB5 USP20 ZNF862 DNAH1 TCIRG1 CICP14 ARHGEF1
ZBTB48 RP5-966M1.6 TSC2 ZNF276 CFAP410 EGFL8 TEPSIN EXD3 ZMAT1 AKAP17A LZTR1 CLUHP3 RP11-274B21.3 MKNK1 GTF2IP20 ACAP1 MYL5 NBEAL2 ARID5A NXF1 ZNF692 TMEM259 NCKAP5L IDUA SHFL
WASH7P PILRB AGAP5 PI4KAP2 CDK10 TSHZ2 CAMTA2 TNFRSF14 CROCCP3 LY6G5B HDAC10 FCHSD1 IL11RA UBAP1L NISCH TAF1C ACAP3 RABL2B NFATC4 MYO15B RP11-807C20.2 CIITA AMT TNXB ARRDC1
RP11-155N3.4 DENND6B COLQ AP1G2 SLC49A3 SLC39A13 SHC2 MC1R MRI1 ARRDC2 TP53I13 RABL2A KCTD13 NUMBL EML3 MIB2 RP11-793H13.10 IL17RC WDR13 NPIPB3 RP11-574K11.31 ARFGAP1 ADAMTS13 SPSB3 ABHD17A
CXXC1 USP35 USHBP1 AGAP4 DMAP1 PHF1 CENPT TIE1 NOXA1 PAPLN THBS3 SFSWAP SH3GL1P3 CORO7 SLC27A1 TBKBP1 ANKS3 MTATP6P1 RHOT2 FAAH INTS3 NKTR ITGAX CRIPAK ZMIZ2
TRAF1 TMC8 TMEM198B BTBD19 RP11-291L22.9 PLXNB1 MICAL1 CLEC2D SH3GLB2 LPAR2 ADAM33 LENG8 TLE2 RGS11 COG7 TBC1D27P PPP1R12C MMP25 FAM156B YJU2B MYO7A AC017035.2 VPS9D1 SELENOO MIGA2
GRAMD1A RP13-104F24.3 TMEM63A AGAP9 ZNF513 CYP2D6 ARRDC5 RP11-206L10.2 SAP25 RING1 CHD3 MMP19 ELMOD3 SGSM3 RALGDS CUL9 INPP5E TNFRSF25 PLEKHM1P1 AP000347.2 INTS11 UBALD1 RP11-402J7.2 TAFAZZIN ENGASE
RP11-274B21.2 ATXN7L2 PLA2G4B HLA-DMA DTX3 HDAC7 ITGA7 MNT PIDD1 NOD1 KCNAB3 DENND4B LRRC75B GDPD5 LIMS2 MATCAP1 TBC1D17 RTEL1-TNFRSF6B NRIP2 FES RNPC3 FHOD1 ASIC3 SNRNP70 ARHGAP4
CCDC24 POLL RGS1 HDAC6 SCART1 FCRL2 PHLDB1 ANKRD13D CDK3 ACCS POLM BBS1 RPSAP36 TECPR1 RP11-566K11.2 WASH3P OR1L6 GGT5 RABEP2 P2RX7 GOLGA8B RP11-1277A3.2 NPIPA1 NPIPA7 DCAF5
NLRC5 MEF2B HGS KAT2A UVSSA RP13-104F24.1 ZNF335 RP11-252A24.2 LAT PACS2 ZBTB17 PARP6 NOS3 NEK8 ATG4B ZSWIM4 ACBD4 LMF1 ZNF785 AC145212.2 IFT172 PLK3 DPH1 MAST2 NSUN5P1

Transcription factor: POU6F1 (POU class 6 homeobox 1)
